Organism: Homo sapiens
Source: Harmonizome dataset Reactome Pathways 2024
Set type: pathway
Association: protein-pathway associations from curated pathways
Measurement: association by literature curation

Genes (46):
- PSMD13 (proteasome 26S subunit, non-ATPase 13)
- PSMA3 (proteasome 20S subunit alpha 3)
- PSMD11 (proteasome 26S subunit, non-ATPase 11)
- PSMB2 (proteasome 20S subunit beta 2)
- RELB (RELB proto-oncogene, NF-kB subunit)
- PSMB1 (proteasome 20S subunit beta 1)
- PSMC3 (proteasome 26S subunit, ATPase 3)
- PSMD2 (proteasome 26S subunit ubiquitin receptor, non-ATPase 2)
- PSMA5 (proteasome 20S subunit alpha 5)
- PSMD3 (proteasome 26S subunit, non-ATPase 3)
- PSMA1 (proteasome 20S subunit alpha 1)
- PSMD8 (proteasome 26S subunit, non-ATPase 8)
- UBC (ubiquitin C)
- PSMB3 (proteasome 20S subunit beta 3)
- FBXW11 (F-box and WD repeat domain containing 11)
- MAP3K14 (mitogen-activated protein kinase kinase kinase 14)
- PSMA2 (proteasome 20S subunit alpha 2)
- PSMB4 (proteasome 20S subunit beta 4)
- BTRC (beta-transducin repeat containing E3 ubiquitin protein ligase)
- PSMD6 (proteasome 26S subunit, non-ATPase 6)
- PSMB5 (proteasome 20S subunit beta 5)
- NFKB2 (nuclear factor kappa B subunit 2)
- PSMD14 (proteasome 26S subunit, non-ATPase 14)
- PSMC2 (proteasome 26S subunit, ATPase 2)
- PSMB6 (proteasome 20S subunit beta 6)
- PSMD7 (proteasome 26S subunit, non-ATPase 7)
- PSMC5 (proteasome 26S subunit, ATPase 5)
- PSMD1 (proteasome 26S subunit, non-ATPase 1)
- CUL1 (cullin 1)
- PSMA7 (proteasome 20S subunit alpha 7)
- UBA3 (ubiquitin like modifier activating enzyme 3)
- PSMC4 (proteasome 26S subunit, ATPase 4)
- UBE2M (ubiquitin conjugating enzyme E2 M)
- PSMC6 (proteasome 26S subunit, ATPase 6)
- UBB (ubiquitin B)
- CHUK (component of inhibitor of nuclear factor kappa B kinase complex)
- PSMB7 (proteasome 20S subunit beta 7)
- SKP1 (S-phase kinase associated protein 1)
- SEM1 (SEM1 26S proteasome subunit)
- PSMD12 (proteasome 26S subunit, non-ATPase 12)
- UBA52 (ubiquitin A-52 residue ribosomal protein fusion product 1)
- PSMA4 (proteasome 20S subunit alpha 4)
- PSMA6 (proteasome 20S subunit alpha 6)
- ADRM1 (ADRM1 26S proteasome ubiquitin receptor)
- PSMC1 (proteasome 26S subunit, ATPase 1)
- RPS27A (ribosomal protein S27a)

Set: NIK-->noncanonical NF-kB signaling
Link: https://reactome.org/PathwayBrowser/#/R-HSA-5676590
